# pup cannibalization

Organism: Mus musculus
Source: Mouse Genome Informatics, Mammalian Phenotype annotations of single-gene genotypes

the killing and eating of newborn mice by the mother; however, this can be a normal response if the mother does not recognize the pups as her own

Genes whose perturbation gives this phenotype (20):
- Ccdc157 (coiled-coil domain containing 157): Ccdc157<em1Ymxi>/Ccdc157<em1Ymxi> PMID:38509755; Ccdc157<em1Ymxi>/Ccdc157<+> PMID:38509755
- Ccnd1 (cyclin D1): Ccnd1<tm1Dsn>/Ccnd1<tm1Dsn> PMID:7557388
- Chst8 (carbohydrate sulfotransferase 8): Chst8<tm1.1Jub>/Chst8<tm1.1Jub> PMID:18431515
- cir (circling): cir/cir PMID:11924819
- Col5a2 (collagen, type V, alpha 2): Col5a2<tm1Rmz>/Col5a2<tm1Rmz> PMID:7704020
- Dux (double homeobox): Dux<em1Ditr>/Dux<em1Ditr> PMID:31806660
- Esr1 (estrogen receptor 1 (alpha)): Esr1<tm1Ksk>/Esr1<tm1Ksk> PMID:9832446
- Gabrd (gamma-aminobutyric acid (GABA) A receptor, subunit delta): Gabrd<tm1Geh>/Gabrd<tm1Geh> PMID:18667149
- Glb1 (galactosidase, beta 1): Glb1<tm1Jmat>/Glb1<tm1Jmat> PMID:9337086
- Grin1 (glutamate receptor, ionotropic, NMDA1 (zeta 1)): Grin1<tm1.1Phs>/Grin1<+> PMID:10729336
- hubb (hyper-unconjugated bilirubinemia): hubb/hubb PMID:10627055
- Hyal2 (hyaluronoglucosaminidase 2): Hyal2<tm1.1Bfla>/Hyal2<tm1.1Bfla> PMID:28081210
- Inhbb (inhibin beta-B): Inhbb<tm1Grid>/Inhbb<tm1Grid> PMID:7947320
- Magel2 (MAGE family member L2): Magel2<tm1Stw>/Magel2<+> PMID:19172181
- Mocos (molybdenum cofactor sulfurase): Mocos<em2(IMPC)Ics>/Mocos<em2(IMPC)Ics> PMID:35372998
- Per2 (period circadian clock 2): Per2<tm1Brd>/Per2<tm1Brd> PMID:18367514
- Sftpb (surfactant associated protein B): Sftpb<tm1Jaw>/Sftpb<tm1Jaw> PMID:7644495
- Slc7a7 (solute carrier family 7 (cationic amino acid transporter, y+ system), member 7): Slc7a7<Gt(OST41878)Lex>/Slc7a7<Gt(OST41878)Lex> PMID:17376816
- Tfap2a (transcription factor AP-2, alpha): Tfap2a<tm1Jae>/Tfap2a<+> PMID:11967920
- Tph2 (tryptophan hydroxylase 2): Tph2<tm1Bdr>/Tph2<tm1Bdr> PMID:19520831

Identifier: MP:0001385
Parent terms: is a abnormal maternal nurturing
